generic
Homo sapiens, Harmonizome dataset GeneRIF Biological Term Annotations

Set type: biological term
Association: gene-biological term associations from literature-supported statements describing functions of genes
Measurement: association by literature curation

Genes (19):
MAPK1, ECE1, CYP2C19, EIF4G1, PDCL, CYP2C9, ITGA6, STMN1, IL15, MET, ITGB4, BCR, FSHR, KDR, NFKB1, HLA-C, SLC25A20, MAPK3, PSMD8
